Organism: Rattus norvegicus
Source: Rat Genome Database disease ontology annotations
Evidence codes: ISS sequence or structural similarity

Genes annotated directly (1):
- Gria1 (glutamate ionotropic receptor AMPA type subunit 1): ISS from MouseDO

Disease: schizoaffective disorder
A psychotic disorder that is characterized by recurring episodes of mood fluctuations and a loss of contact with reality.
Identifier: DOID:5418
Synonyms: schizoaffective disorders
Parent terms: is a psychotic disorder; is a Psychotic Affective Disorders
